microRNA set: GO0001829 trophectodermal cell differentiation
Species: Homo sapiens
Database: miEAA, miRWalk GO mature

microRNAs (53):
hsa-miR-103a-3p hsa-miR-124-3p hsa-miR-29c-3p hsa-miR-218-5p hsa-miR-181c-5p hsa-miR-181d-5p hsa-miR-1226-3p hsa-miR-331-3p hsa-miR-324-3p hsa-miR-99b-5p hsa-miR-29b-3p hsa-miR-98-5p hsa-miR-625-5p hsa-miR-18a-3p hsa-miR-16-5p hsa-miR-1-3p hsa-miR-26b-5p hsa-miR-484 hsa-miR-10a-5p hsa-miR-10b-5p hsa-miR-199a-3p hsa-miR-663a hsa-miR-193b-3p hsa-miR-199a-5p hsa-miR-133a-3p
hsa-miR-204-5p hsa-miR-125a-5p hsa-miR-122-5p hsa-miR-9-5p hsa-let-7b-5p hsa-miR-149-5p hsa-miR-30c-5p hsa-miR-335-5p hsa-let-7f-5p hsa-miR-196a-5p hsa-miR-92a-3p hsa-miR-320a-3p hsa-miR-138-5p hsa-miR-106b-5p hsa-let-7d-5p hsa-miR-181b-5p hsa-miR-21-5p hsa-miR-181a-5p hsa-let-7a-5p hsa-miR-27a-3p hsa-miR-877-5p hsa-miR-25-3p hsa-miR-22-3p hsa-miR-155-5p hsa-miR-1260b
hsa-miR-223-3p hsa-miR-590-3p hsa-miR-186-5p
